Gene list: NR1I3
Species: Homo sapiens
Database: Harmonizome dataset JASPAR Predicted Human Transcription Factor Targets 2025
Description: nuclear receptor subfamily 1, group I, member 3. This gene encodes a member of the nuclear receptor superfamily, and is a key regulator of xenobiotic and endobiotic metabolism. The protein binds to DNA as a monomer or a heterodimer with the retinoid X receptor and regulates the transcription of target genes involved in drug metabolism and bilirubin clearance, such as cytochrome P450 family members. Unlike most nuclear receptors, this transcriptional regulator is constitutively active in the absence of ligand but is regulated by both agonists and inverse agonists. Ligand binding results in translocation of this protein to the nucleus, where it activates or represses target gene transcription. These ligands include bilirubin, a variety of foreign compounds, steroid hormones, and prescription drugs. Multiple transcript variants encoding different isoforms have been found for this gene. [provided by RefSeq, Jul 2008] (NCBI Entrez Gene Database, 9970)
Link: https://ncbi.nlm.nih.gov/gene/9970
Set type: transcription factor
Association: target gene-transcription factor associations predicted using known transcription factor binding site motifs
Measurement: association by computational motif search

Genes (2026):
H4C15, H3C7, PAGE4, SLC39A13-AS1, CFI, PNLIP, CASP7, TBC1D19, H2AC11, OR6Q1, OR2C1, PMF1-BGLAP, PPIAL4E, FLG2, PNKD, AP2B1, EPC2, MAGOHB, GLRA2, TSBP1, SULT1E1, PIGT, GNE, HAO2, OR52I2,
RPSA, G3BP2, OR2F1, SLCO1B1, DMTF1, PIK3C2G, CLEC1B, EED, KLRF2, PBLD, COPS2, MMP2, TMPRSS11A, SOAT2, NOL6, PPP1R16B, CARD6, FMO4, OR5L2, WWTR1, TRIM6-TRIM34, PCDHGA4, ADH7, TXNDC2, RBM14-RBM4,
CXCL13, GDNF, ARLN, NKIRAS2, GCG, DNAJB13, PRKD1, MAGEB16, TBP, TMEM219, ZNF532, SEH1L, OR4K5, MTRF1L, ATP7A, PGK1, IFI35, MYOZ2, PRDX1, TRPA1, POPDC2, ZNF37A, HEPHL1, ECM2, ZNF212,
ZNF333, SUMF2, AGMO, GPR52, COMMD3-BMI1, PCDHA6, PLSCR5, SIRT2, TMEM109, EPHX4, GZMA, ACOD1, FRMD7, SCTR, TANK, NEDD4L, FLRT3, IDO2, PRR23D2, TMEM51, MPZ, HPS3, FPGT-TNNI3K, SLC15A5, UBE4A,
POLR1E, HFE, MRPL40, CCDC190, OR10A3, MYO1H, IARS2, PEX12, ASB11, CCN5, RAB33B, HINT1, NRAS, C1QTNF1, EGF, PRR20E, HRNR, KLRC3, GLYATL2, CLDN14, UGT2A1, TMEM33, SLC19A1, LZTS1, MMACHC,
SMARCA2, CNTF, DLC1, IBSP, BPNT1, OOSP2, DHRS7B, IRF1, RASSF6, PCYT1B, FHAD1, CHIA, OR5P3, TAF11L2, GAPVD1, POTEA, GLIS3, FOLR2, RGS1, ACMSD, FUT8, CCNB1IP1, MC3R, ZNF800, IYD,
POLR3GL, ANKRD34A, OR2G3, CXCL10, FCRLB, MITF, OR4K15, GPR183, ZNF578, CENPI, SPATA17, BUB1B-PAK6, SPINK13, AGAP6, SLC38A1, PDLIM5, OR2AK2, CDH19, MRAP, FCAMR, LRRC37A2, SLC18A1, LRP12, FCHO2, GPBP1L1,
KIF2C, LRRC8C-DT, TMPRSS4, KLC3, MGAM2, FFAR3, TEX51, BORCS7, ABCC2, GLB1L3, SETSIP, RAP1A, VPS72, EIF3F, ARL14EPL, MS4A10, FRMPD4, LPCAT2, MALRD1, STK24, PLPP6, PTPRQ, OCLN, TRIM26, DCP1B,
TRMT11, SLCO1C1, TCEAL6, FAM216B, MMP10, CLDN7, CENPF, PKD1L1, PPIAL4H, MARVELD2, PPIAL4G, OR51B6, OR4K17, OR13G1, ZRSR2, ANGPTL5, OR8U1, TSNAX-DT, DHRS2, CCNT2, MYH15, SMLR1, TYRO3, KRTAP15-1, GABRA2,
DEFB134, CLRN3, CFHR2, CFAP157, EDDM3B, DKK2, APOBEC4, OR51T1, OR10J5, SPMIP7, CYP4Z1, SLCO4C1, TEAD1, RNF220, BRIP1, TOMM22, EIF5AL1, PPP1R11, OR5M8, SGK3, CFH, RTN4IP1, PCBP2, HTR2A, DSG3,
SLC36A1, MMAA, CACYBP, OR8J1, AKAP4, TCF7L2, SPSB1, IL2RA, RGS5, MEFV, SPART, OR14K1, PAOX, TRDN, FOXN3, UGGT2, PDILT, PPM1A, LYSMD1, PRH1, TAS2R14, NECTIN4, MOB1B, TXLNB, TAF13,
AKR1C1, CNGB3, TECRL, ATOSA, VMA21, OR9K2, KCNJ2, CD302, FCER1A, SPMAP2, PCDHB16, FABP2, SAXO5, WDR36, PITRM1, LEPROT, BLNK, OR5H1, GCN1, RNASE12, ARID1B, LPGAT1, DCAF13, ZSCAN16, TAF11L12,
DUXA, ACADL, PLA2G2D, LRRK2, EFCAB11, DEFB131A, STK17A, ZDHHC8, MAP7D3, NFKBID, FPR3, HSD17B4, DEFB128, OPN3, PPP3CA, C8B, LHX1, CERS2, TANGO6, CNGA3, HIRA, GJA1, MTRFR, OR5L1, CDYL,
RNASE8, COL21A1, CABLES1, B4GALT7, EIF5B, ABCA6, ODAM, EYA4, PARD3, MOGAT3, PLXDC2, HNRNPH3, IFNA1, PCDHB10, NRDE2, UGT1A5, PRAMEF33, PXDNL, APELA, KCNS3, GPATCH2, CSRP3, H2BC4, MMP25, GPR82,
ERCC6L, OR8H3, SEMG2, TPD52L1, PRSS54, GINS3, F9, NDST4, HERPUD2, OR2M5, LAMA4, METAP2, HVCN1, UGT1A6, SMR3A, BTBD19, INTS14, MVK, OR6C2, TUBAL3, UGT1A4, NWD2, ROBO2, ZNF134, ARHGAP5,
SCEL, LUM, ABCE1, SPRR4, LINC02268, PRCP, MMP12, ABCB4, KRTAP22-2, UMODL1, ZNF251, CSTB, APOOL, LRATD1, SECISBP2, PARP16, KIR3DL3, CDC16, KCNN4, CCDC70, PLS3, MED12, MSMB, HTN3, NCR3LG1,
ZNF577, CTSV, KLF7, LYZL1, MT1HL1, GHRH, KCNE4, GOLGA8B, TRAK2, CTAGE8, DCTN4, NCF2, CD70, VPS33B, CSF2RA, SMIM18, MACIR, ZNF157, MRPL3, MS4A8, MAP3K13, CYP2D7, MARS2, COMMD3, SMTN,
GGTLC2, PRAMEF26, TSHB, IRF2-DT, RUNX2, GPR37L1, RHNO1, OR5AL1, CCDC7, ARTN, STXBP3, ANGPTL1, ODAD3, SPANXA2, C1GALT1, THY1, CALHM6, CYP2B6, GPX8, NANOG, HSD11B1L, MICOS13, JHY, ZNF260, CMC4,
GGA2, KCTD3, SEC24A, TMPRSS11D, CLCA2, CWC27, PAPPA2, FNDC7, LIMK2, PITX2, RGPD5, ZNF300, BCL7A, PKD2L2, CPA4, PTGR2, LGSN, VBP1, IGSF9, SNRPN, BBX, ACE2, SCGB1D2, OR8G1, XPR1,
OR1L4, OR10G3, HLA-DQA1, ITGA1, PELO, ANKRD49, MRE11, OR10J4, KLHL31, CDC73, FCRLA, CTLA4, LIN28B, ZC3HC1, GNAT3, IGF1, ZFYVE16, NUDC, GPATCH3, ANK2, CA5B, DEFB130A, DEFB130B, MATN2, SLC9C1,
OR8I2, KRTAP2-3, MMAB, MMP8, RAB42, ZNF689, ARSG, NLGN4Y, NHLRC1, RFX7, GLYATL3, WNT16, COX15, PMCH, ZNF750, ZNF549, TMEM100, DAPL1, SLC25A28, GCNT2, ZNG1E, DYRK1A, DPYD, TXNRD3, NPIPB11,
PNLIPRP1, DHX8, OR8K3, IFI6, CPNE8, TMED7, TMEM165, COL3A1, OSBPL10, ZNF202, PARD3B, OR2L3, APOBEC1, OR10G4, RGS7BP, H2BN1, TIGIT, PCDHA7, KLK9, DNAJC12, SLAIN2, TPX2, KRCC1, OR1J2, OR4C15,
OCRL, OR51L1, LAMB4, FAM24A, AMY1C, SYCP1, DHRS7, ETS2, NPIPB5, ABCB1, ANKRD61, ZNF705D, TAAR2, GPC6, OR52M1, SPDYE4, LUC7L2, LIMS1, SENP8, ARHGDIB, TOMM5, COL14A1, LRIT3, PCDHA4, SSTR1,
SDC2, MAVS, ELMOD3, OR1E1, NDUFA9, AKAP3, BLOC1S5, NABP1, DSCAM, AOX1, MBD4, DMAC1, FTO, MYZAP, SLC22A9, STK11, LDLRAD3, ARMH2, TOE1, MBD3L4, SLC26A3, SLC25A23, IFIT1B, CD200R1, BBS5,
ATP5MG, H4C7, RBMXL3, C4BPB, COL19A1, PDE6C, OASL, AREG, HRH4, SLC2A14, CLK3, ECPAS, MFSD11, ZNF526, HADH, RPS27, IL17F, USP45, MEF2C, MAP3K20, TLN1, FAM81B, GALNTL6, TBC1D8B, PNPLA4,
ATP6V1F, FIP1L1, SMIM31, IL6, ZNF35, HNRNPM, NAV2, PPIAL4A, RNF125, UGT2A2, MRLN, SMAP2, OR6C75, DACH2, ANKRD1, ITPA, TAS2R39, PPIAL4D, AFTPH, TSPAN7, SRSF8, DNAJC7, HIPK3, MUC22, NDFIP2,
ANKRD22, SLC25A5, CRYGS, PCDHA2, ALPG, KMO, TMEM8B, TP63, OR4A16, PCNX3, ENPEP, STAM, ANKRD30B, CCL4L2, CCL4, ETV2, LRIF1, ANKRD36C, TAAR1, USP40, NEUROD6, APLP2, EPYC, THSD1, BNIP5,
TGM2, GLYAT, PPM1E, ZNF391, TEX38, SPANXN1, ZNF85, TMEM140, MUCL1, GCSAM, ABCC9, GTPBP6, FDXACB1, PHEX, SRI, OR10A7, TCF19, CCHCR1, PTRH2, ZBTB8A, LYPD6, DDR2, MTFMT, ATG5, SBF2,
RXFP3, KRTAP20-1, ACSM6, DNAJC13, CD38, SLC25A4, CPAMD8, IQCF2, HELQ, MRPS18C, BDH2, PI15, CWC15, ZNF682, TRIM51, CSRNP3, IL7, PLEKHB2, MEP1A, PTPRH, PHF21A, NPRL2, CCDC150, PPP1R37, CYSLTR2,
MSR1, PLK1, TRIM42, RMDN3, WDR72, GPR162, NPL, GRHPR, OR52A5, ISLR, PSMD10, ATG4A, SERPINA4, SERPINA5, BMP5, TGFB3, SULT1C3, SLC18B1, CHMP4B, CFHR4, APEX2, DEFB4A, IMP4, VMA22, CFAP299,
BSDC1, GOLGA7B, GASK1B, RDH12, COL10A1, DUS4L, OR2B8, PIKFYVE, MAPK6, DDX49, TNFSF13B, COPE, GRID2IP, PDE1B, OR6B1, NFASC, CBLIF, CEMIP, EIF3B, TMEM63B, DEFB114, TLR7, SLC25A30, UNC13B, RPL31,
RASSF8, FAM135A, PPP3R2, FOXJ3, ACYP1, RAB23, CDK5RAP1, ANXA10, GPD2, SHC4, KLHL15, OR13D1, CD3D, SERPINB3, SERPINB4, DNAAF6, KRTAP13-2, CEMIP2, HTR2B, HSD3B2, ITGAX, TEX50, ANTXR1, TLR3, CTSS,
S100PBP, SAMD9L, HEATR3, OTP, DLX1, PCK1, CDK18, GK3, GLI2, FGF13, PREX2, SLC30A5, HOXA2, GARIN1B, SNRNP27, ICAM3, OR2K2, POU2AF2, MINAR1, SLC38A3, SLC17A4, MPV17, CLN8, SPRR1B, CXCL9,
OOSP4B, OVOL2, METTL23, DTD2, S100B, ANKRD37, CHCHD2, OR12D1, PPFIBP2, CCNB3, MARCO, COG4, EDN3, BPIFB1, ATP6V0E1, SMIM20, RMND1, DCPH1, TCAIM, OR4K14, SVOPL, LTBP1, HOXC9, TMCO6, ADAM22,
XAGE1A, QRSL1, PLEKHA6, ZNF583, SYCE1L, GLMN, RFPL4AL1, RFPL4A, CCDC92, ATP13A5, CYP27A1, OR7C1, IMPACT, CUBN, DHX30, IDO1, OR5I1, LSM6, PEPD, GPRC5C, OR8G3, OR1G1, MAGED4, ZNF816, SASS6,
TTLL3, NTNG2, EPGN, NXNL2, IL6ST, FAM156A, MAN2C1, SKOR2, TGM3, WDR26, NANOGNB, TELO2, TGM7, ZNF451, OR4M2B, MIPOL1, LGALS8, ABT1, DNASE2B, ADAM7, PISD, AZIN2, MSS51, DDI2, ETFA,
SLC9B2, PTP4A1, CAPZA2, UBE2A, NRBP1, OR52P1, FANCL, NID2, ETFB, ADGRD2, MRO, ASPN, BNIP1, ZNF705G, CYP4F3, MINDY3, ZNF165, CD300LF, OR2A5, NUP85, NPR2, SLC16A13, DMRTB1, CHEK2, ST6GALNAC4,
SDSL, HSPH1, TNPO2, MGST1, LIPJ, ASCC2, OR4C45, ATP2C1, VWA5B1, CELA3A, EPHB3, LDLR, SMIM10L1, UCN3, SLU7, PTTG1, FBLN1, KGD4, RASSF4, TRRAP, ECHDC3, DUSP13B, RSPO4, GPR34, COA4,
PAAF1, CDH10, OR1Q1, ZC2HC1B, GCM1, KCNU1, RNF11, ZNF117, ERV3-1, FGFBP3, SERPINB8, IL17D, USP9Y, ACLY, ZNF594, ZACN, IGFL2, DTX3, ZNF81, COL2A1, NANOS2, SLC16A5, ATXN2L, PAPSS2, NUP35,
CDK14, MAGIX, GJD3, CST9, TRMU, SGCD, HOXD13, PBOV1, CTSH, APOA5, WASH8P, MSX2, CLEC4A, OR2A12, LYPD3, ZNF552, AUNIP, BRF2, GLYCTK, PSRC1, KLHL4, RPP30, ATAD3B, GRAMD2B, KRTAP5-11,
RPS19, ZNF26, TEX46, NPFFR2, ZPLD1, REL, SLTM, MAIP1, ZNF501, DHX36, SGCG, CRCT1, MS4A2, MROH2B, CXCL5, AGAP2, DNAJB9, THAP5, PNPLA8, COMT, MMP26, WDR11, KLKB1, USP30, OR5V1,
GFI1B, FDX1, TLX1, HCN1, IRGM, CEP295, DCANP1, ANKRD29, PPP1R14D, GSTA2, HTR2C, UST, NUDCD1, SLC38A10, ALDH3A2, MPHOSPH6, ADCY10, ZNF875, CD163, CCDC61, OR2A7, TAFA2, APH1B, PRAMEF20, TSSK6,
USP43, GPR33, CD1D, PLEK, GRAMD1A, DUSP21, OR6C65, DAB2, POLR3F, DZANK1, PATE4, DDIAS, SULT2A1, PANO1, SAC3D1, KRTAP6-2, CXCR5, ZNF350, SYT16, CAV2, CD300E, IFNA4, CCT6A, PSPH, LMOD2,
CFAP97D1, ANKS1A, TAF11, ATP2A2, TJP2, TDRD12, SERPINI2, MINPP1, RAP2C, SCG2, LMNB1, SBK3, FAM120AOS, GCGR, IFIT2, CD1C, C1QBP, TRIM64, SSX4, CLEC16A, OR5B3, RNPC3, GDAP1, PPP1R12A, SEM1,
SELENOT, ANXA1, PSMD1, USP46, PDP2, RSPH4A, PLA2G5, PRR5L, POLR2F, OR6P1, PSMA5, OR12D2, CASD1, GYG2, PIGH, TBC1D10C, AMBP, SNX32, UFL1, UBASH3A, KCNMB3, GSX2, EGLN2, RAB3C, RNASEH1,
DHDDS, CTAGE9, CTAGE6, ATP6V1E1, TASP1, HGS, CPE, EXOC5, ANGEL2, RBM41, GIPC3, TAFA4, SHC1, FHIP2A, AGR2, SEC14L1, PKN1, TSTD1, SLC24A1, ALS2, CCL15, SPACA5, NBPF3, LECT2, PRKAR1A,
CFHR5, OR10K1, GNAS, HTRA4, RPL34, KRTAP13-4, CD1E, DAAM2-AS1, TSC22D3, ZNF559, ZNF559-ZNF177, FMNL2, ZNF778, CDK15, THAP3, USP7, MTURN, LRRTM3, ZKSCAN8, STK36, RNF25, PCDHB5, LY6G5C, PLOD2, LHX8,
PRL, CFAP107, OR9A4, KANSL1L, DMGDH, PLA2G4F, RIPK2, NDUFA2, NLRP2B, CST9L, OR10R2, TEK, ATP10B, MBD3L5, DEFB131B, PFDN5, ABAT, MSANTD3-TMEFF1, ATF6, CYP2C8, DEFB108B, ASB5, ZG16, CLEC2D, PATE3,
CCDC163, BTRC, JCAD, WDR18, SACK1F, UBE2G2, TBC1D22B, TMPRSS11B, RNF180, BCL2L15, COPZ2, JAM2, BIRC6, S100A9, MRPL50, LRIG2, ADPGK, PROCR, SLC22A11, CEACAM21, HLA-B, PPT2, APOBEC3H, HNRNPA1L2, CYTH4,
NPIPB6, MYCBPAP, MCHR2, TYW1, DEFB103B, ZNF286A, CABYR, ARMCX6, EPRS1, TRARG1, R3HCC1L, ITFG2, ATMIN, OR51E2, OR51C1, SST, DNAJC14, ASTN1, CHRNA1, SALL1, SMIM9, TRIM23, MORN5, NDUFA8, JAGN1,
RGS21, OR10T2, PPP1R3A, PIGK, ADAMTS13, RNF128, MACROH2A1, RERGL, OR2L5, TIMP1, PMEPA1, IRF3, CLEC12B, RNF217, SLC25A18, TMEM125, POC1B-GALNT4, SCGB1D4, NUDT13, SNX20, UCHL3, COMMD6, S100G, DHX16, COL4A2,
CD274, E2F3, AQP4, CSTA, PRR9, FANCB, NME1, ATF7IP, AMPH, CAPN3, RPRD2, TAS2R20, DMAP1, LIPI, EFHC2, SYS1, KCTD5, PSMA7, OR51A4, OR2J3, AP4M1, NPAT, CMTM8, FBXO6, DNAJB6,
H2BC9, OCA2, CNOT6, YBX3, TRIM43, FUT6, MRC1, EEF1AKMT4-ECE2, UBE2E1, ZRANB1, ANKS4B, SIGLECL1, UBE2R2, CARD16, CGN, ZNF487, RBMXL2, PLEKHS1, TRIM39-RPP21, TP53I13, JAK2, CACNA1D, ABCA8, PIN4, WFDC10B,
ZNF213, SAYSD1, ADAMTS8, LRRC66, ORMDL3, ADH6, TMEM186, STX8, CFAP52, STRA6, CABIN1, ST8SIA5, FAM170A, HNRNPA1L3, LGALS9C, SHROOM3, RIMBP2, RBMS3, MIOX, TMEM35A, AIFM3, WDR19, ABI2, IGFBP2, PHLDB3,
THRAP3, DEFB110, USP51, ATP6V1G1, NUBPL, FAABTP, ERP27, CCR2, ANLN, FRMD6, NOBOX, CMTM7, RPS6KA6, CYP11A1, OTOGL, GSTT4, SEPTIN14, DCAF8L2, PALLD, SSPN, PLXNC1, ZNF324B, TLK1, MDFIC, FAM47C,
OR5B2, FLAD1, SELENOP, F7, SERPING1, SPDL1, UBE2E3, DUXB, OR4A15, NAMPT, SPDYE13, MICU1, SYTL5, CCDC38, HLA-G, LRRC15, GET1, OR13H1, ZFAT, NFE2, COPZ1, WNK4, WAC, MRPS31, ZNF234,
EXT2, LASP1NB, P4HA3, SLC3A1, KPNA6, SYT12, HBS1L, MTM1, PSMD7, BABAM2, DRC7, CALCOCO2, NT5DC1, FMNL3, UGT1A1, NAGPA, MAPRE2, SELE, ETAA1, MYO3B, ZFAND2B, IP6K2, DDX4, PDYN, SLC27A2,
OR5H14, MED7, RETSAT, CDC6, HOPX, PSMD5, SNRNP48, KDM4F, SYNDIG1, KIF2B, ACTRT2, TNFRSF10A, PSG11, ATP5MGL, POLE2, GUF1, TET2, CST11, CAMKV, PPRC1, CCDC138, CCDC200, SLC52A3, OR52H1, EPB41L4A,
DDX11, OR5T3, ING3, AIPL1, CBR3, EDC4, SULT2B1, TNS4, LYZ, SPMIP6, PPP1R17, RRP15, UGT3A2, ABCA10, MYO16, SPATA18, ZNF107, RUNDC3B, ITGA2B, USP25, GAD1, SLC5A12, RHOF, CARD9, IFT56,
CFAP47, PEX6, CTSL, TMEM63A, SHLD1, NUP42, GAS2, MPL, ARHGAP20, HTR1E, THBS4, ZFP1, CD84, OR2V2, RAG2, KIF4B, ADH1B, GIMAP2, CYLD, OTULIN, STK35, KRTAP6-1, OR6K6, NFILZ, VCAN,
CCDC80, KERA, MBD3L2B, IL12RB2, RFLNB, CPB2, B3GNT3, PYHIN1, HOXA9, BAALC, NAA50, SESN3, ATP6V1A, CWC22, MAML1, SLC7A9, RAB17, NAALAD2, CCL22, TICRR, RAMP3, NPIPB7, CREB3L4, IFT74, LRRC28,
TTC23, AMY1A, OR6C6, SBDS, TPCN1, DRC10, NCOR1, ANGPT1, STON1-GTF2A1L, KTN1, ATG10, CYB5R2, PABPC1L2B, RTF1, ACSL3, ATP5PO, ABRAXAS1, TRIML2, MRPL13, SP8, ZNF546, MRPS18A, MMP28, H2BC17, MROH9,
STAT2, CLYBL, NPIPB8, GPATCH2L, THYN1, CMTM1, TNN, MED23, ENPP3, P2RY12, XBP1, REX1BD, ARHGAP25, ASXL2, CDV3, POP7, SEC61G, SSR1, SULT1C4, ECHDC1, SERINC1, ABCG8, PRAMEF18, LIPH, HSP90AB1,
RFPL1, CFAP20DC, HNF1A, FXYD6-FXYD2, MAGEB6, VPS52, RPS18, YTHDF3, FBXO48, APLF, MOGAT1, VTA1, RPN2, DIO2, AEN, DNAJB4, H2AL3, TNNI1, TCEAL4, PRMT5, EEF1AKMT1, TSLP, IFNA8, FGB, DCLRE1B,
PDHB, SPDYE5, SPDYE21, SPAG8, PLA2G12B, STAT4, FUCA1, TMEM9, NEU3, CLSTN1, VWC2L, PSD4, ZMYM6, TUSC3, SKIL, UNC13D, ADAMTS3, EXOC4, REP15, HAS3, MYOD1, IL15, OR8J3, SLC9B1, AMBN,
ADGRA3, LZTFL1, OR6C3, OR5T1, CCNY, GNRHR, OR51D1, ANKRD45, APOC4, OAS3, CAPRIN1, DIXDC1, ABRACL, SPESP1-NOX5, TRPV3, IL2, RPL37A, UGT1A9, NIM1K, PUM2, PARP14, RGS20, TMEM69, GAGE10, CCNT1,
PCDHB12, GSTM4, SLC44A5, BPY2C, OS9, OTX2, TRIM61, ALDH1L1, DNAAF5, C1QTNF9, ADGRF3, RESF1, OR4C6, ATP5PB, PRKG2, RAB1B, AP1B1, MEIKIN, C1GALT1C1L, GP5, CREBL2, TMPRSS7, RNF20, PGAP4, KRTAP26-1,
NOP9, HMGB1, WDR64, CNBD1, TMEM247, PODXL2, CHD7, ATPAF1, OR10D3, BDP1, HRH2, GALNT1, SLC25A37, TMEM176A, TDP1, SNCA, HOOK3, TAF11L14, TSLIG3B, FMC1-LUC7L2, PCDHB14, RTF2, IFNW1, NDUFS7, CLDN12,
PCDHA10, XNDC1N, GPN1, RPS15A, PM20D1, TRIM58, LCLAT1, SORT1, SPG11, ATP12A, PRKCH, MAP3K11, RB1CC1, ZBTB42, MATN3, OR1D5, ZNF148, FCRL5, CRIPTO3, NFKB1, ZNF416, OR2T5, TPBG, CCDC117, UCK2,
FAM177A1, LCE1E, EVL, OR5D18, NPAS1, NLRP1, REELD1, FBXO7, CCDC180, TMEM236, TMEM14A, MUL1, LIFR, PSG5, UTS2R, MYCN, FBL, TENT5D, P2RY13, MICAL1, PSMC5, ZBTB20, LAMTOR4, RHPN1, DDX5,
CDCA7, EFNA3, PXK, PP2D1, CXCL17, SPINT4, ZNF579, FAM153A, CTRB2, SCN2A, CBR1, RBP3, GNPDA2, ZMYM5, GIMAP7, PDE12, FLG, CFAP65, CLDN10, SLC38A9, RPL4, SKAP2, AIF1, SPANXN4, CLEC18B,
WFDC6, CCDC47, FSCB, MAB21L2, ISLR2, NEXN, RHAG, SMARCA5, STMN2, ZKSCAN3, OR2H2, PBDC1, A1CF, MAP3K21, AQP6, LPXN, PARP4, ANKRD36B, SPEF2, ZNF770, YIPF7, LDHAL6B, RAD17, LRRC19, IQCJ,
METTL5, CDKL3, KRTAP20-2, ZPBP, SLC7A7, ZNF765, MRPL52, TOX4, SCG5, TTI2, PEX11G, RANBP3L, TARP, PPIAL4C, FYRD1, PIRT, SKA1, OCIAD1, GYPE, BMPR1B, ZNF273, VAMP8, TRPC5OS, ASB17, FMR1NB,
MMP13, CLEC4M, SAGE1, ZNF227, GHR, GCNT7, CYP4B1, SASH1, DSG2, PTPMT1, ARHGAP18, TAS2R43, MAGEE2, ZFPM1, GABRR3, CAPSL, FFAR2, REXO5, ALG14, SLC15A2, KDM4D, POLR1A, SCN10A, EEF1B2, NDUFS1,
DTHD1, STK16, GLB1L, TMX1, KLK4, ARCN1, COL17A1, ZNF385D, GIMAP6, SMCO1, NIPAL4, IVD, DPP6, TCL1A, ARPP21, BANP, USP1, TMPRSS12, PFKFB2, LLPH, ZNF143, HTR1F, ACSM1, LYRM9, ZNF365,
NABP2, ADHFE1, OSGEPL1, RNASE2, KHNYN, FAAP24, CCDC42, AMY1B, FXR1, RDH16, SERPINA9, HHAT, KLRC4, PHACTR1, EBLN2, SLC44A2, ZNF684, SPAG1, OR5AS1, KRTAP22-1, LMAN2L, MTMR2, DCLK1, KLRC4-KLRK1, REM1,
ZNF660, RNF44, MS4A6A, SPDYE3, COPS5, HPD, CHST11, GPNMB, TCEAL1, NDUFAB1, OR4C12, COPS7A, FGL1, FOXD4L1, HCLS1, FAM90A10, FAM90A19, CDKAL1, CELSR2, UBR3, ACSS3, SNX18, SFXN1, SLCO2B1, GARIN3,
ISG20, NCALD, DNAJB7, STAC, PEDS1, CATSPERB, ANXA13, DOK2, CASP4, STON1, TEX36, S1PR1, THSD7A, UGT2B4, MPC2, PSPN, KPTN, OR5AK2, EPS8L2, CCDC181, SPX, AMPD1, BTK, REG3A, OOSP1,
TLR8, NOX5, TRAF1, DCDC2C, ASB14, HDGFL1, NIFK, NOAZFP, IL4I1, OR4S1, C1QTNF3, OR4C46, ATP10D, IFNL3, ERI1, PPP2R5A, DAPK1, RAB40AL, SCAF1, NUDT22, FDCSP, ACTRT1, CFAP74, ATXN7L3B, ZCCHC18,
PRPS1L1, GTF3C3, ESPL1, UHMK1, CRYBA1, SLC51A, ZDHHC19, DEPDC1B, HOXA5, VCY1B, CEBPZ, NDUFAF7, PF4V1, NLRP5, FAM228B, SF3B6, LRRC17, TRAPPC3L, FAM236A, MBLAC1, SMIM8, ZNF433, KIAA1217, PRAMEF9, RABEPK,
GUCA1ANB-GUCA1A, DNAAF4, TMT1B, OVGP1, EOLA1, GNL3, CYP2S1, RSPH14, LOC101928965, TMEM106C, SEMA4G, TTC27, DEFB126, SAMD15, CTSG, ZNF45, ITGBL1, SCHIP1, OR13C8, GNRH1, NEIL3, PAQR8, PAFAH2, MTRR, ZFP30,
EIF2S1
